Organism: Caenorhabditis elegans
Source: WormEnrichr library GO Cellular Component AutoRIF Predicted zscore
Set type: genes predicted for the term from their co-expression with genes already linked to it

Genes (200):
aat-3, aex-3, afd-1, agr-1, ags-3, alr-1, anoh-2, arrd-4, atf-6, attf-4, B0198.3, B0228.6, B0250.12, baz-2, bet-2, bug-1, C05E11.3, C14A11.2, C16H3.3, C29H12.6, C33D9.5, C35E7.4, C52B9.8, cam-1, cbp-1,
cdc-14, cdc-25.2, ceh-20, ceh-58, ceh-6, cfz-2, chd-3, chd-7, cls-3, cnt-2, coh-1, cst-1, daf-1, daf-19, daf-3, daf-4, dct-1, ddr-2, dep-1, din-1, dip-2, dlg-1, dpy-21, dpy-23, dpy-27,
dsh-1, ebax-1, efn-4, egl-27, egl-30, elks-1, epc-1, eya-1, F07A5.4, F10E7.9, F14B4.1, F20C5.6, F25F8.1, F26F12.3, F28E10.1, F33G12.6, F38B7.3, F46H5.4, F47G4.4, F52G3.1, F53B3.5, F53C3.5, F54C8.6, F57A8.1, flcn-1,
fmil-1, gap-2, gei-4, gei-8, gogo-1, grdn-1, grk-1, hmr-1, hpk-1, hst-3.2, igcm-3, jac-1, jip-1, jmjd-2, jnk-1, K01A2.3, K09F5.6, K10C3.4, kal-1, ksr-1, lad-2, ldb-1, let-526, lgl-1, lin-17,
lin-59, lin-66, lit-1, lrch-1, lron-11, M02E1.1, M03C11.1, mab-20, madd-2, magi-1, mapk-15, mbk-2, mec-8, mig-10, mig-38, miz-1, myrf-2, ncam-1, ncx-3, nhl-3, nhr-20, nhr-4, nhr-46, nlr-1, nrx-1,
nsy-1, olrn-1, pac-1, pag-3, pha-4, pkn-1, plx-2, pmk-2, pqn-15, pqn-41, pqn-65, ptp-1, ptp-3, pxd-1, R04E5.8, rgs-1, rgs-6, rig-1, rpi-2, sax-3, scd-1, scpl-3, sdn-1, sea-2, set-16,
set-19, sma-9, snx-27, soem-1, sop-2, sor-1, spat-3, spc-1, sup-26, sup-37, syd-1, syd-2, syd-9, syg-1, syg-2, T09B4.5, ten-1, tlp-1, toca-1, toe-4, tol-1, tsp-17, ttx-1, ttyh-1, unc-14,
unc-2, unc-26, unc-44, unc-51, unc-70, unc-73, unc-84, unc-86, vab-1, vab-15, vab-3, W03G11.4, W06H8.6, wnk-1, Y39G10AR.11, Y43F8C.3, Y54G2A.26, Y64G10A.7, zag-1, zfp-1, ZK1307.7, ZK287.1, ZK484.3, zoo-1, ztf-6

Gene set: nuclear transcription factor complex (GO:0044798)
